GO term: inhibition of non-skeletal tissue mineralization
Species: Gallus gallus
Database: Gene Ontology annotations
Description: A homeostatic process involved in the maintenance of non-mineral tissue, by preventing mineralization of non-skeletal tissue.
Identifier: GO:0140928
Parent terms: is a tissue homeostasis
Aspect: biological process
Evidence codes: IEA electronic annotation

Genes annotated directly (2):
- ANKH (ANKH inorganic pyrophosphate transport regulator): involved in, IEA
- ALPL (alkaline phosphatase, biomineralization associated): involved in, IEA
